# pizotifen

Organism: Homo sapiens
Source: DrugCentral

Targets (7):
- CHRM1 (cholinergic receptor muscarinic 1): pKi 8.7; gpcr
- DRD2 (dopamine receptor D2): pKi 8.62; gpcr
- HTR1A (5-hydroxytryptamine receptor 1A): antagonist; pKi 7.4; gpcr
- HTR2A (5-hydroxytryptamine receptor 2A): pKi 8.12; gpcr
- HTR2B (5-hydroxytryptamine receptor 2B): pKi 8.7; gpcr
- HTR2C (5-hydroxytryptamine receptor 2C): pKi 8.85; gpcr
- HTR7 (5-hydroxytryptamine receptor 7): pKi 7.6; gpcr
